normal spatial extent of heterochromatin assembly at protein coding gene
Schizosaccharomyces pombe, PomBase single-locus phenotype annotations

A cellular process phenotype observed in the vegetative growth phase of the life cycle in which heterochromatin is assembled over a normal (i.e. indistinguishable from wild type) portion of the chromosome in regions containing protein-coding genes.

Identifier: FYPO:0006991
Synonyms: normal spatial extent of heterochromatin assembly at protein coding gene during vegetative growth; normal spatial extent of heterochromatin formation at protein coding gene
Parent terms: is a normal cellular process during vegetative growth

Genes whose perturbation gives this phenotype (2):
- paf1 (RNA polymerase II-associated Paf1 complex protein): paf1delta (deletion, Chromatin immunoprecipitation experiment) PMID:26518661
- leo1 (RNA polymerase II-associated Paf1 complex protein Leo1): leo1delta (deletion, Chromatin immunoprecipitation experiment) PMID:26518661
